GO term: relaxation of muscle
Species: Bos taurus
Database: Gene Ontology annotations
Description: A process in which the extent of muscle contraction is reduced. Muscle relaxation can involve a number of processes including the removal of calcium from the cytoplasm to the sarcoplasmic reticulum lumen through the action of Ca2+ ATPases. In some muscles, calcium-independent pathways also play a role in muscle relaxation by decreasing the phosphorylation state of myosin light chain.
Identifier: GO:0090075
Parent terms: is a muscle system process
Child terms with annotated genes: relaxation of smooth muscle (3); relaxation of cardiac muscle (5); relaxation of skeletal muscle (2)
Aspect: biological process
Evidence codes: IEA electronic annotation; ISS sequence or structural similarity

Genes annotated directly (2):
- P2RY1 (purinergic receptor P2Y1): involved in, IEA
- PVALB (parvalbumin): involved in, ISS

Further genes annotated to more specific terms (9):
GSN, KCNJ2, P2RX4, PIK3CA, ATP1B1, KBTBD13, A0AAF6ZA83, KCNMA1, SOD1
